Organism: Homo sapiens
Source: miEAA, miRTarBase mature

microRNAs (243):
hsa-let-7b-5p, hsa-miR-101-3p, hsa-miR-106a-5p, hsa-miR-106b-5p, hsa-miR-1197, hsa-miR-1199-5p, hsa-miR-1207-5p, hsa-miR-1229-5p, hsa-miR-122b-5p, hsa-miR-1253, hsa-miR-125a-5p, hsa-miR-125b-2-3p, hsa-miR-125b-5p, hsa-miR-1260a, hsa-miR-1260b, hsa-miR-1266-5p, hsa-miR-1305, hsa-miR-1321, hsa-miR-139-5p, hsa-miR-140-3p, hsa-miR-142-3p, hsa-miR-144-3p, hsa-miR-149-3p, hsa-miR-152-5p, hsa-miR-15a-5p,
hsa-miR-15b-5p, hsa-miR-16-5p, hsa-miR-17-3p, hsa-miR-17-5p, hsa-miR-1827, hsa-miR-185-5p, hsa-miR-186-5p, hsa-miR-188-3p, hsa-miR-190a-3p, hsa-miR-1910-3p, hsa-miR-193b-5p, hsa-miR-195-5p, hsa-miR-197-5p, hsa-miR-203a-5p, hsa-miR-204-3p, hsa-miR-208a-5p, hsa-miR-208b-5p, hsa-miR-20a-5p, hsa-miR-20b-5p, hsa-miR-21-5p, hsa-miR-210-5p, hsa-miR-218-1-3p, hsa-miR-218-5p, hsa-miR-219a-1-3p, hsa-miR-25-3p,
hsa-miR-2682-5p, hsa-miR-26b-5p, hsa-miR-27a-3p, hsa-miR-27b-3p, hsa-miR-29a-3p, hsa-miR-29b-3p, hsa-miR-29c-3p, hsa-miR-3117-3p, hsa-miR-3119, hsa-miR-3121-3p, hsa-miR-3125, hsa-miR-3132, hsa-miR-3133, hsa-miR-3137, hsa-miR-3140-3p, hsa-miR-3150b-3p, hsa-miR-3154, hsa-miR-3156-3p, hsa-miR-3162-5p, hsa-miR-3173-3p, hsa-miR-3179, hsa-miR-3187-3p, hsa-miR-3192-3p, hsa-miR-3192-5p, hsa-miR-3194-3p,
hsa-miR-32-5p, hsa-miR-3202, hsa-miR-339-5p, hsa-miR-34b-5p, hsa-miR-3609, hsa-miR-3612, hsa-miR-363-3p, hsa-miR-3659, hsa-miR-3661, hsa-miR-3663-3p, hsa-miR-3665, hsa-miR-367-3p, hsa-miR-3714, hsa-miR-371b-3p, hsa-miR-3907, hsa-miR-3914, hsa-miR-3916, hsa-miR-3921, hsa-miR-3926, hsa-miR-3934-3p, hsa-miR-4254, hsa-miR-4267, hsa-miR-4270, hsa-miR-4303, hsa-miR-4306,
hsa-miR-4314, hsa-miR-4319, hsa-miR-4433a-3p, hsa-miR-4435, hsa-miR-4438, hsa-miR-4441, hsa-miR-4464, hsa-miR-4468, hsa-miR-4487, hsa-miR-4491, hsa-miR-449c-5p, hsa-miR-4506, hsa-miR-4518, hsa-miR-4644, hsa-miR-4645-3p, hsa-miR-4646-5p, hsa-miR-4650-3p, hsa-miR-4653-3p, hsa-miR-4653-5p, hsa-miR-4657, hsa-miR-4676-5p, hsa-miR-4685-5p, hsa-miR-4693-3p, hsa-miR-4695-5p, hsa-miR-4698,
hsa-miR-4701-5p, hsa-miR-4709-5p, hsa-miR-4711-5p, hsa-miR-4716-3p, hsa-miR-4723-5p, hsa-miR-4728-5p, hsa-miR-4733-3p, hsa-miR-4736, hsa-miR-4739, hsa-miR-4747-5p, hsa-miR-4748, hsa-miR-4749-3p, hsa-miR-4756-5p, hsa-miR-4761-3p, hsa-miR-4762-3p, hsa-miR-4763-3p, hsa-miR-4768-3p, hsa-miR-4784, hsa-miR-4796-3p, hsa-miR-4803, hsa-miR-492, hsa-miR-498-5p, hsa-miR-5003-5p, hsa-miR-5011-5p, hsa-miR-505-5p,
hsa-miR-510-3p, hsa-miR-513a-5p, hsa-miR-5192, hsa-miR-5196-5p, hsa-miR-5197-3p, hsa-miR-519d-3p, hsa-miR-526b-3p, hsa-miR-544b, hsa-miR-548ah-5p, hsa-miR-548e-5p, hsa-miR-548s, hsa-miR-552-3p, hsa-miR-5680, hsa-miR-5682, hsa-miR-5691, hsa-miR-5698, hsa-miR-5702, hsa-miR-575, hsa-miR-588, hsa-miR-590-5p, hsa-miR-596, hsa-miR-605-3p, hsa-miR-6075, hsa-miR-6077, hsa-miR-619-3p,
hsa-miR-619-5p, hsa-miR-627-5p, hsa-miR-631, hsa-miR-636, hsa-miR-642b-5p, hsa-miR-646, hsa-miR-6499-3p, hsa-miR-650, hsa-miR-6506-5p, hsa-miR-6507-5p, hsa-miR-6511a-5p, hsa-miR-6516-3p, hsa-miR-657, hsa-miR-665, hsa-miR-670-5p, hsa-miR-6715a-3p, hsa-miR-6731-5p, hsa-miR-6740-5p, hsa-miR-6751-3p, hsa-miR-6753-5p, hsa-miR-6754-5p, hsa-miR-6755-5p, hsa-miR-6757-5p, hsa-miR-6760-5p, hsa-miR-6782-3p,
hsa-miR-6785-5p, hsa-miR-6794-5p, hsa-miR-6798-5p, hsa-miR-6804-5p, hsa-miR-6805-3p, hsa-miR-6814-5p, hsa-miR-6816-3p, hsa-miR-6820-5p, hsa-miR-6825-5p, hsa-miR-6837-5p, hsa-miR-6854-5p, hsa-miR-6858-3p, hsa-miR-6859-5p, hsa-miR-6861-3p, hsa-miR-6866-5p, hsa-miR-6868-5p, hsa-miR-6870-5p, hsa-miR-6871-3p, hsa-miR-6872-5p, hsa-miR-6878-5p, hsa-miR-6882-5p, hsa-miR-6883-5p, hsa-miR-6891-5p, hsa-miR-7-5p, hsa-miR-7111-5p,
hsa-miR-7113-5p, hsa-miR-7150, hsa-miR-7151-3p, hsa-miR-7515, hsa-miR-764, hsa-miR-7847-3p, hsa-miR-8062, hsa-miR-8063, hsa-miR-8065, hsa-miR-8081, hsa-miR-8085, hsa-miR-873-5p, hsa-miR-877-5p, hsa-miR-92a-3p, hsa-miR-92b-3p, hsa-miR-93-5p, hsa-miR-937-5p, hsa-miR-9500

microRNA set: BTG2
